Organism: Homo sapiens
Source: miEAA, GO Annotations indirect mature

microRNAs (67):
hsa-let-7g-5p, hsa-miR-519d-3p, hsa-let-7e-5p, hsa-miR-6730-5p, hsa-miR-5590-3p, hsa-miR-4673, hsa-miR-142-5p, hsa-miR-371a-5p, hsa-miR-3138, hsa-miR-106a-5p, hsa-miR-4763-3p, hsa-miR-183-5p, hsa-let-7b-5p, hsa-miR-198, hsa-miR-106b-5p, hsa-miR-548m, hsa-miR-526b-5p, hsa-miR-3609, hsa-miR-4713-3p, hsa-let-7c-5p, hsa-miR-20b-5p, hsa-miR-616-5p, hsa-miR-373-5p, hsa-miR-98-5p, hsa-let-7f-5p,
hsa-miR-4796-3p, hsa-miR-3613-3p, hsa-miR-548at-5p, hsa-miR-92b-3p, hsa-miR-488-3p, hsa-miR-638, hsa-miR-1468-3p, hsa-miR-505-3p, hsa-let-7d-5p, hsa-miR-202-3p, hsa-miR-93-5p, hsa-miR-20a-5p, hsa-miR-371b-5p, hsa-miR-450b-3p, hsa-let-7a-5p, hsa-miR-561-3p, hsa-miR-769-3p, hsa-miR-526b-3p, hsa-miR-4456, hsa-miR-4645-5p, hsa-miR-92a-3p, hsa-miR-3912-5p, hsa-miR-4524a-3p, hsa-let-7i-5p, hsa-miR-17-5p,
hsa-miR-7150, hsa-miR-4698, hsa-miR-4458, hsa-miR-4635, hsa-miR-34a-5p, hsa-miR-4470, hsa-miR-32-5p, hsa-miR-148a-5p, hsa-miR-548ah-5p, hsa-miR-4500, hsa-miR-1207-5p, hsa-miR-570-3p, hsa-miR-4736, hsa-miR-5681a, hsa-miR-372-5p, hsa-miR-4650-5p, hsa-miR-5584-3p

microRNA set: neuronal stem cell division (GO:0036445)
